# gga-miR-1706

Organism: Gallus gallus
Source: miRDB v6.0
Method: targets predicted by MirTarget, scored from 50 to 100; a score above 80 is most likely real

Predicted targets, score 80 to 90 (32):
- PRDX6 (peroxiredoxin 6)
- HJURP (Holliday junction recognition protein)
- TTYH3 (tweety family member 3)
- HLCS (holocarboxylase synthetase)
- MYLK4 (myosin light chain kinase family member 4)
- XKR6 (XK related 6)
- KIF1A (kinesin family member 1A)
- FBXL14 (F-box and leucine rich repeat protein 14)
- TNS3 (tensin 3)
- CD7 (CD7 molecule)
- PURA (purine rich element binding protein A)
- FMOD (fibromodulin)
- URM1 (ubiquitin related modifier 1)
- IBTK (inhibitor of Bruton tyrosine kinase)
- NUP214 (nucleoporin 214)
- CAMK2N1 (calcium/calmodulin dependent protein kinase II inhibitor 1)
- PCDH9 (protocadherin 9)
- NT5C1B (5'-nucleotidase, cytosolic IB)
- FDFT1 (farnesyl-diphosphate farnesyltransferase 1)
- CAPZA1 (capping actin protein of muscle Z-line alpha subunit 1)
- CREB3L2 (cAMP responsive element binding protein 3 like 2)
- KLC2 (kinesin light chain 2)
- GRIFIN (galectin-related inter-fiber protein)
- PCYT1B (phosphate cytidylyltransferase 1, choline, beta)
- FGD4 (FYVE, RhoGEF and PH domain containing 4)
- ARHGEF3 (Rho guanine nucleotide exchange factor 3)
- BCAR3 (BCAR3 adaptor protein, NSP family member)
- PRICKLE1 (prickle planar cell polarity protein 1)
- LGALS1B (galectin 1B)
- GMPR2 (guanosine monophosphate reductase 2)
- SRM (spermidine synthase)
- ZBTB5 (zinc finger and BTB domain containing 5)

Predicted targets, score 90 to 100 (14):
- ARHGEF33 (Rho guanine nucleotide exchange factor 33)
- ATRX (ATRX, chromatin remodeler)
- HOXA4 (homeobox A4)
- KCNIP1 (potassium voltage-gated channel interacting protein 1)
- KPNA3 (karyopherin subunit alpha 3)
- LCOR (ligand dependent nuclear receptor corepressor)
- LNP1 (leukemia NUP98 fusion partner 1)
- MYO16 (myosin XVI)
- PCBP3 (poly(rC) binding protein 3)
- PDCD1 (programmed cell death 1)
- RANBP10 (RAN binding protein 10)
- RPL37A (ribosomal protein L37a)
- SMURF2 (SMAD specific E3 ubiquitin protein ligase 2)
- SOGA1 (suppressor of glucose, autophagy associated 1)

Transcript models since retired from RefSeq, score 80 or more (19):
XM_015296247, XM_015280412, XM_015293614, XM_416971, XM_001233571, XM_004944781, XM_015280413, XM_015295865, XM_004940151, XM_015293612, XM_015275682, XM_015300047, XM_001234821, XM_015293613, XM_015285790, XM_015299788, XM_418978, XM_015294907, XM_015285770
